microRNA set: KRTAP5-3
Species: Homo sapiens
Database: miEAA, miRTarBase mature

microRNAs (1):
- hsa-miR-26b-5p
